# abolished protein localization to nucleolus

Organism: Schizosaccharomyces pombe
Source: PomBase single-locus phenotype annotations

A cell phenotype observed in the vegetative growth phase of the life cycle in which the localization of a protein to the nucleolus is abolished.

Genes whose perturbation gives this phenotype (3):
- dnt1 (nucleolar protein Dnt1): dnt1delta (deletion, microscopy) PMID:17538026
- nuc1 (DNA-directed RNA polymerase I core subunit Nuc1): nuc1-632 (unknown, Not assayed or wild type, microscopy) PMID:17538026
- rrn5 (RNA polymerase I upstream activation factor complex subunit Rrn5): rrn5-S6 (unknown, Not assayed or wild type, microscopy) PMID:17538026

Identifier: FYPO:0003688
Synonyms: abolished protein localisation to nucleolus; abolished protein localization in nucleolus; abolished protein localization to nucleolus during vegetative growth; protein localization to nucleolus abolished
Parent terms: is a abnormal protein localization to nucleolus
